H syndrome ORPHA:168569
Homo sapiens, Enrichr library Orphanet Augmented 2021

Set type: genes associated with a disease
Resource: http://www.orphadata.org/

Genes (101):
AAR2, AKR1A1, ALG3, APEX2, APRT, ARAF, AUP1, BAK1, CCDC22, CDK2AP2, CHTF8, CNPY3, COASY, CTNS, CYB561D2, DHRS4, DHRS4L2, DOLK, DPAGT1, DPP3, DTX2, EDEM2, EEFSEC, EFNA4, ELOVL1,
ETHE1, FAM174C, GBA1, GLB1, GMIP, GMPPA, GPR108, GRN, GUSB, HM13, INTS5, ITPA, LAMTOR2, LMAN2, LYPLA2, MAN2B1, MOSPD3, MPDU1, MPV17L2, MYD88, MYDGF, NAGA, NAGLU, NCSTN, NOC4L,
NR1H3, NUBP1, OCEL1, PCK2, PFN1, PIGT, PPP1CA, PRR13, PYM1, RABGGTA, RCE1, REEP4, RHOG, RNASEK, RNF26, RNPEP, SCAMP2, SCAMP3, SCO2, SDF2L1, SF3B4, SGF29, SHKBP1, SIGIRR, SLC16A13,
SLC29A3, SLC35C1, SLC61A1, SMPD2, STARD3, STXBP2, TALDO1, TCIRG1, TEN1, THOC6, TMEM102, TMEM150A, TMEM179B, TMEM187, TMEM214, TOR2A, TRAPPC1, TRAPPC6A, UNC93B1, USB1, VAC14, VAMP8, ZDHHC12, ZFPL1, ZNF296,
ZNF408
